PLNR(WBbt:0004098)
Caenorhabditis elegans, WormEnrichr library Anatomic Associations WormBase 2018

Set type: genes associated with an anatomical structure

Genes (16):
- cho-1 (High-affinity choline transporter 1)
- daf-1 (Cell surface receptor daf-1)
- dop-1 (Dopamine receptor 1)
- egl-2 (Potassium voltage-gated channel protein eag)
- exc-9 (Cysteine-rich protein 1)
- inx-13 (Innexin)
- inx-7 (Innexin;Innexin-7)
- lad-2 (Ig-like domain-containing protein;Neuroglian)
- mec-1 (BPTI/Kunitz inhibitor domain-containing protein;CRE-MEC-1 protein;Papilin)
- ppk-3 (1-phosphatidylinositol-3-phosphate 5-kinase)
- syg-2 (Nephrin;Synaptogenesis protein syg-2)
- unc-17 (Vesicular acetylcholine transporter unc-17)
- unc-32 (V-type proton ATPase 116 kDa subunit a 1)
- unc-47 (Vesicular GABA transporter)
- unc-53 (Adapter protein unc-53;Calponin-homology (CH) domain-containing protein)
- unc-9 (Innexin;Innexin unc-9)
